Organism: Homo sapiens
Source: ChEA3 tissue library, brain
Content: genes co-expressed with the factor in samples of this tissue

Co-expressed genes (300):
CNOT7, EXPH5, CTD-2343P13.1, TMLHE, AC126544.4, CTD-2576D5.3, MIS12, SSR1, CBX5, SCUBE3, ZDHHC20P1, GHSR, LRRC39, SLC35F2, RP13-228J13.5, PABPC1P12, POM121L8P, MMS22L, F2RL3, ZMYM4, MIER1, SNTN, LCLAT1, KRT4, PPP1CB,
RDH16, ALG1L1P, UBE2Q2P12, PRR5L, HINT1P1, AEBP2, PMS2P1, CTD-2045M21.1, SRSF3, ASB13, CLEC4E, TMEM33, CPSF3, ZNF732, CPHL1P, INSL6, RP11-622J9.1, WRN, RP11-368J21.3, RO60, ACAP2, ACTG1P17, PABPC1P7, EFCAB3, DCUN1D4,
ADPRS, AGAP9, PABPC1P8, AC019109.1, UGT2A1, SHISAL2A, RP11-271K11.5, KCTD9P3, PIGR, CCDC122, LIPG, SIRPB1, RP1-76C18.1, POTEC, TMPRSS4, SET, BMS1P1, ANKRD10, MROH9, MOB1A, SAR1A, RP1L1, CEACAM1, MRLN, ZNF518A,
NDUFA8P1, SLC4A1APP1, THRAP3, BLK, SMIM31, CABP4, INTS6, LY9, PAICS, RRN3P1, TVP23BP1, TAS2R14, CKAP2, PON3, LLPH, FAM111B, GSG1, MARCKS, PDS5B, HOXB13, EFCAB9, EXOSC8, THUMPD1, CEP152, AC063976.7,
MCM3, BARD1, HPSE, PARGP1, AC114776.1, CTD-2554C21.2, CLEC7A, IL21R, SLC46A2, SDHAP2, FCRL2, RP11-114F3.5, WTAPP1, MBIP, ZNF195, ZNF154, ZNF556, ZNF626, PAN3, ADAD2, ACOXL, GDPD3, TNFRSF13C, RP11-157K17.5, RP11-153I24.5,
AF111168.1, FBXO36, EIF4E, SRSF6, RP11-209M4.1, NCR1, HRG, STAG3L1, DPH6, TNFRSF9, EML4, RSBN1, RP11-310N16.1, FANCL, STRN3, GBP4, TOR1AIP2, HELLS, REDIC1, FFAR4, ZNF573, AFG3L1P, SIGLEC10, PARD6B, ARID2,
RP11-401N16.2, PHIP, PCLAF, ZNF286A, MSH6, KANSL1L, NDUFA5P2, PRRG4, RP11-290L7.3, C18orf54, CTD-2666L21.1, SPATA6L, MOCOS, TFAP2C, MCOLN3, RRP15, OLA1P3, CTC-359D24.3, SPATA31C1, CEP63, STXBP4, OGA, MTPAP, CYP1A2, CHP1,
ARF6, EXD1, ZNF69, RP11-192I24.1, HTN1, FAM25A, UGT2A3, TMEM41B, FRG2JP, LGALS9DP, ANKS4B, CHD1, RP5-966M1.7, RASEF, TPTEP1, ZNF674, RP11-382B18.5, RP11-351O2.2, CYB561A3, FANCD2, CTD-2116N17.1, KCNH6, DYNAP, LCOR, ST3GAL1P1,
OTOA, CHD9, NBPF14, MEFV, RP11-93K22.1, C3orf85, CEP78, MRE11, OR3A3, GADL1, CYSLTR2, C2orf69P3, IGKJ2, BCAT1, SLC35A3, MLANA, GALR1, ZNF66, CCDC38, CLN3, CENPK, AC111200.2, SLC15A1, CFP, CTD-2547E10.6,
CFAP107, TMEM170A, RP11-160A9.3, PTGR2, RPSAP35, RP1-305G21.1, CCDC179, INSL3, ZNF43, CSNK1A1, WHAMMP3, ATP6V1G1P7, NASP, PAFAH1B2, SAA2-SAA4, BEND2, ZNF788P, TAOK1, GOLGA8R, DEFB109B, CHEK1, EIF2S3, CNBP, PDE6A, SH2D3A,
BTLA, SYCP3, PTBP2, NBPF11, MDM4, FOXI3, TTC17, CFAP69, RNF217, RP11-308D16.2, CASP8AP2, USP37, CTD-2206N4.4, ANXA8L1, CA5A, TBCCD1, SPN, ZNF969P, PCDHA9, TCAF2, RP11-574E24.3, ZNF141, ZNF300, RP11-153M7.3, G6PC1,
BMS1P7, ZNF714, ADAM6, GTF2IP7, HAPSTR1, TNFAIP8, DIAPH3, HSPD1, TMPRSS11B, POU5F2, FRMD8, CIP2A, RP5-944M2.4, AURKB, ZBTB8B, CENPN, DMTF1, RP11-453N18.1, ARHGAP15, CATSPERB, TRA2A, ERCC6L2, MARVELD2, AGMO, OOSP1

Transcription factor: ZNF718 (zinc finger protein 718)
